Transcription factor: SIX5 (SIX homeobox 5)
Species: Homo sapiens
Database: ChEA3 tissue library, cervix
Content: genes co-expressed with the factor in samples of this tissue

Co-expressed genes (300):
JMJD8, LZTS2, PNPLA2, FBXL19, WDR24, RNF126, DAGLA, ZBTB45, STUB1, GFER, GRAMD1A, NR2F6, BAHD1, H1-10, GAL3ST2, TP53I13, AMPD2, PPP1R35, WDR81, ZNF598, ZNF593, CEP131, PCBP4, MAZ, RITA1,
AC010646.3, BAHCC1, SERPINH1, SLC4A2, GRIN1, SPNS1, ADAMTSL5, AMH, SLC25A39, RIPOR1, TEPSIN, REPIN1, KRT8P33, LMNTD2, IRF2BP1, FOXL2, FBXL15, PLIN4, ADAT3, RNF166, MC1R, SAPCD2, FURIN, RBAK-RBAKDN, TJP3,
CASKIN2, PGP, DHH, ZBTB46, UBALD1, SORBS3, PYY2, CCNO, CSNK1G2, CLCN7, ISL2, PELP1, PPP1R9B, ARL6IP4, TMEM259, KLC2, MAP3K10, FBXO31, ZNF205, NEURL4, HGS, EHMT2, DNAJC4, MRPS2, ASMTL,
MTA1, DEXI, MRPL23, HSF1, PICK1, RP11-5A19.5, TOMM40, TMEM102, OGFOD2, SUV39H1, TRABD, ZNF316, SLC25A22, LMAN1L, PCSK4, DMPK, CITED4, COMTD1, RBM38, NUBP2, AXIN1, ZNF628, THAP3, NCLN, SOX12,
SELENOO, CDC42EP1, PRR7, TGFBR3L, ESS2, PWWP2B, MNX1, NPR1, EGFL7, DCAF15, SLC25A1, GDPD3, ICAM5, SSBP4, TRMT1, ABHD8, ABCD1, MLST8, TSPAN4, CAPN15, FBXL16, KREMEN2, PHKG2, CPLX3, TEX14BP,
FOXK2, CLUH, E2F4, SPSB3, NSMF, CTNS, ZBED1, ATG4D, ARHGEF19, PRR12, REXO1, BORCS6, MANEAL, ZNRF2P1, CRAMP1, ADM5, CFAP410, ABTB2, ARMC5, METTL26, BIN1, RAB11FIP3, CSPG4, STRA13, NLRX1,
GCAT, L3MBTL2, GPS2, C19orf73, MAPK7, FAM222A, PRR22, LIMS2, VWA7, THEM6, KCTD13, RNF123, CTDNEP1, SLC12A5, NRGN, RP11-274B21.3, ATXN7L3, POLRMT, XAB2, RP11-566K11.2, IER5L, TMUB1, ZNF837, FLYWCH1, ZGLP1,
MEIOSIN, SCYL1, HSD11B2, RPUSD1, DDX54, CYBA, YDJC, FSTL3, ZNF213, AKT1S1, CARHSP1, DPP7, HYAL2, DEAF1, MRPL38, GAMT, SLC25A1P5, ZDHHC8, BRAT1, ZNF653, PKN3, NDOR1, ALDH3B1, DECR2, CLDND2,
DVL1, TRIM47, DUS3L, SELENOM, FAM174C, TUBA8, CTB-75G16.1, CCL21, TMEM132A, SLC38A10, HYAL3, ANKRD13B, CLIC3, NME3, ORAI1, RPS6KB2, NOP53, RP5-1187M17.10, CBX4, NAPRT, ASPNAT, VPS51, MAP2K7, DCXR, CALY,
PLPPR2, MPG, SLC2A4RG, ARHGDIA, LRRC26, GJD3, TBL3, PDE6G, PTGES2, PRPF31, PAQR4, RHOT2, TEN1-CDK3, RHBDL1, SETD1A, MIF, GALK1, RNF26, TMEM139, RIN1, PELI3, ZNF629, CDC34, NPRL3, PCGF2,
PYCR1, CFD, ACD, RP11-313M3.1, PRR14, GAS2L1, MYG1, YPEL3, TMEM160, BGLAP, MZT2A, POLDIP2, GPS1, CDR2L, HSPB7, C1QTNF12, SF3A2, CTB-33G10.1, OSBPL5, ZNF710, TRIP6, FBXL6, ST6GALNAC4, SHARPIN, SULT1A2,
NUDT14, SAC3D1, CCDC61, SCAND1, EFNA2, RUSC1, ZNF524, PRDM11, PTOV1, SMIM1, ALG12, METRN, EXOSC4, ZC3H3, EEF1D, PDF, MPND, MCAT, TEAD4, SKOR1, MNT, FOXO6, IMPDH1, AGAP3, TNK1
